Organism: Homo sapiens
Source: miEAA, miRPathDB GO Biological process mature

microRNAs (3):
- hsa-miR-3120-5p
- hsa-miR-3664-5p
- hsa-miR-6888-3p

microRNA set: negative regulation of telomere maintenance via semi-conservative replication
